Organism: Homo sapiens
Source: Enrichr library Virus-Host PPI P-HIPSTer 2020
Set type: human proteins that interact, or are predicted to interact, with a virus or viral protein
Resource: http://phipster.org/

Genes (13):
ATM, BAG3, BRCA1, ESR1, GRB2, ITGA4, NR3C1, STAT1, TERF1, TERF2, YWHAE, YWHAQ, YWHAZ

Set: Respiratory syncytial virus Polymerase (L) (gene: L)
